Transcription factor: DLX1 (distal-less homeobox 1)
Species: Homo sapiens
Database: ChEA3 tissue library, other lower GI
Content: genes co-expressed with the factor in samples of this tissue

Co-expressed genes (300):
FEN1P1, AC116050.1, VN2R19P, CTD-2550O8.5, MARK2P9, RP11-536P16.5, PRKAG3, RP11-1H8.4, NLRP4, CTAG1A, BTBD10P1, RP1-191J18.65, ALG1L5P, RCC2P3, CTAG1B, RP11-104H15.12, ABCB10P3, KRT82, YBX1P7, SPMIP2, RP11-193H5.2, KRTAP5-10, AC108479.2, AC004938.5, PCMTD1P1,
GPS2P1, AF013593.1, GPRC5D, RPSAP45, RPL7P17, OR6K1P, HTR3C, GABRR1, TEX14BP, PSMD4P1, RP11-215P8.1, NUTM1, ARL2-SNX15, RP11-62J1.3, AC024592.12, RPL34P18, PCNPP1, AMHR2, TTC9B, RP11-529H22.1, AC004985.12, AL049829.1, RP11-290L7.3, RP11-1099M24.7, AC012513.4,
RP11-177A2.5, GNL3LP1, ACER1, LSM12P1, RPS17P2, STX16-NPEPL1, PRRT4, PSME2P2, RP11-832N8.1, RP11-111H13.1, RPS18P6, RP11-374M1.10, RP11-106M7.4, ADCYAP1, RAB37, PDCD6IPP1, GS1-124K5.9, KRT8P3, CDC42P5, DUSP8P5, PVRIG2P, RP11-115D7.3, RP11-309L24.6, GPR156, ENAM,
TCHH, RPS3AP44, ASIC4, RP11-168J18.6, RP11-630I5.1, RP11-486O13.3, SYN3, GRIN2B, RP11-51L5.2, GS1-124K5.2, TSACC, FSCN2, RP11-405L18.4, KBTBD11-OT1, SPSB4, AC019181.3, RP3-509L4.3, LIPE, GPR141, RP3-486I3.4, CTD-3105H18.18, RPSAP3, ZNF610, KB-226F1.4, RP11-616K22.1,
CNTN2, GPS2P2, RP11-327P2.7, RRP1B, MARCKSL1P2, RP3-334F4.2, RP11-12M9.4, RPL6P2, CH17-124M20.1, ODCP, PMCHL2, HSP90AB4P, RP11-460E7.8, MRPL37P1, CTD-2666L21.3, RP11-618P17.4, XCR1, SPATA31C1, AC092933.4, EEF1A1P22, LILRA2, KIF7, LNP1, FABP7, AC013474.4,
RP11-393N4.2, PFKFB1, CACNG3, FRMPD3, SERTAD4BP, RP11-685B14.1, ACTG1P16, RPL17P43, GTF2IP11, CEACAMP5, EIF3KP1, CLEC4GP1, BNIP3P6, PRDM14, RP11-386I23.1, CDC27P3, CALM2P3, H1-7, RP11-170L3.7, RPS3AP41, RPS17P15, MTND6P25, FO538757.2, CTD-2161E19.1, POM121C,
PLAAT5, CPA4, RP3-423B22.5, IL11, TMOD4, TRIM58, NUTF2P6, RP11-363H12.1, ARMS2, ASB11, AC078899.1, BANF2, KCND1, ZNF541, BAMBI, NT5C1A, OTOA, RP5-1099C19.2, AC068044.1, ASS1P11, LENEP, AC145141.1, CD300LB, PRUNE1, MUC21,
SLC6A15, RPL4P6, KIF25, CYP4Z2P, HTR3B, NMNAT2, WNT3A, AC005795.1, AC008565.1, XAGE3, TAGLN2P1, NPFF, ATP6V0E1P2, RP11-446E24.4, HECW2, TERB1, OR10A3, MEF2B, RP11-52B19.10, POLR3B, CACNB1, ZNF229, RP11-312B8.2, CCT6B, RP11-407P15.1,
GAPDHP63, ICAM4, HMGB3P22, AL365202.1, BCL9P1, CIMAP1D, PCYOX1L, AC006486.9, HOXA7, MID1, ONECUT3, NDST2, GTF2IP13, RP11-261C10.7, KCNQ5, ASIC1, VPS33B, MRPL49P2, RP11-235E17.2, GPN2, RSPO1, RP11-294O2.1, C17orf107, SOD2P1, AC009237.16,
RP11-807H22.6, GTPBP3, PEG10, AC009238.8, SBK2, VSIG1, RP11-480N24.4, AC021876.4, RP11-364M6.1, SNAP25, RP4-775C13.3, PDZRN4, AC093698.4, FOXR2, RP11-554D14.3, UTP4, SPOCK2, RP11-554D14.4, RP11-175B9.3, SLC26A11, PIWIL2, AC000362.1, BCRP9, CDH6, TCF15,
RP11-578O24.2, MBD3L2, UBTFL3, RP11-366M4.19, TRBV5-7, RP11-321E2.8, SOSTDC1, AP000705.6, RP11-811I15.1, KRTAP19-7, PRPF19P1, RARRES2P8, RP11-478L17.1, SSU72L1, OR7E19P, TRIM53CP, SLC8A3, PRAMEF27, PRAMEF5, MBD3L3, RP11-25D10.2, ORC1, PRAMEF12, GRID2, OR2T2,
HNRNPA3P11, LONRF2P1, RP11-321E2.13, CARS1P2, GPAT2, DLX2, PCDHA4, CT47A7, RP11-447G11.1, WFDC9, TRIM43, GNB3, RP11-432M8.11, RPL23AP97, SSU72L4, MRPL45P1, DPPA4, LRRN4, AC009237.17, AC009238.7, RP11-12D5.3, TRBV12-2, RP11-548K12.4, SLC7A5, RP11-554D14.5
